Organism: Homo sapiens
Source: miEAA, GO Annotations indirect mature

microRNAs (3):
- hsa-miR-182-5p
- hsa-miR-638
- hsa-miR-21-5p

microRNA set: cholinergic synapse (GO:0098981)
